# MP_ABNORMAL_MOLAR_CUSP_MORPHOLOGY

Organism: Mus musculus
Source: MSigDB 2026.2.Mm, Mammalian Phenotype Ontology

any structural anomaly of an elevation or mound on the crown of a molar tooth making up a part of the occlusal (masticatory) surface

Members (16):
- Fam20a (FAM20A, golgi associated secretory pathway pseudokinase)
- Lrp4 (low density lipoprotein receptor-related protein 4)
- Edar (ectodysplasin-A receptor)
- Sostdc1 (sclerostin domain containing 1)
- Chuk (conserved helix-loop-helix ubiquitous kinase)
- Lrp6 (low density lipoprotein receptor-related protein 6)
- Amelx (amelogenin, X-linked)
- Grem2 (gremlin 2, DAN family BMP antagonist)
- Nkx2-3 (NK2 homeobox 3)
- Ascl5 (achaete-scute family bHLH transcription factor 5)
- Wnt10a (WNT family member 10A)
- Edaradd (EDAR associated via death domain)
- Sp6 (trans-acting transcription factor 6)
- Spry2 (sprouty RTK signaling antagonist 2)
- Eda (ectodysplasin-A)
- Enam (enamelin)

Exact source: MP:0030457
